Gene list: mmu-miR-187
Species: Mus musculus
Database: Enrichr library TargetScan microRNA 2017
Set type: predicted targets of a microRNA
Resource: http://www.targetscan.org/

Genes (547):
Abat Abcc5 Dcc Abhd16a Abhd2 Abl2 Acbd5 Acsl4 Actbl2 Acvr1c Adamtsl3 Adap2 Adcy1 Add2 Adgrg6 Aif1l Ajap1 Akap11 Akap5 Alox5ap Alpk2 Amdhd1 Angptl7 Ank1 Ank2
Ank3 Ankrd27 Ankrd52 Ano3 Antxr2 Ap1g1 Ap3s2 Apc Aplf Aqp11 Arf6 Arhgap28 Arhgef26 Arhgef33 Arhgef7 Armc10 Arrdc3 Ascl1 Atad1 Atp11a Atp2b2 Atp6v0d2 Atp7a Atp8a1 Atp9a
Atpsckmt Atrn Atxn1 Azi2 Baalc Bach2 Bahd1 Bbs1 Bbs2 Bcl2l11 Bcl6 Best3 Bhlhe40 Bicc1 Bicd2 Bicra Bloc1s5 Bmpr2 Bnc2 Borcs6 Brd3 Brwd1 C10ORF55 C11ORF87 C15ORF38-AP3S2
C15ORF52 C1qtnf7 C22ORF39 C22ORF46 C2ORF88 C7ORF73 C9ORF57 Cacna2d2 Cacnb4 Calm1 Caln1 Capn7 Cc2d2b Ccdc186 Ccdc40 Ccdc88b Ccn2 Cd200 Cd276 Cd4 Cda Cdc14b Cdc42bpa Cdc42bpb Cdcp1
Cdh6 CDRT1 Celf2 Celsr1 Cers1 Cers6 Chd2 Chfr Chodl Chrm2 Ciao1 Cited4 Cldn22 Clint1 Clip2 Cln8 Cluh Clybl Cmtm7 Cnksr2 Cnnm3 Col19a1 Col1a2 Commd8 Cops9
Cpeb3 Crebzf Crim1 Crispld2 Cry2 Csmd1 Csnk1d Csrnp2 Ctdspl Ctif Ctnnd2 Ctse Cul5 Cygb Daam2 Dach2 Dagla Dbt Dcdc2a Dclk1 Dcp1a Dctd Ddhd1 Ddit4l Ddx42
Dgki DHRS12 Dicer1 Dido1 Dip2c Diras2 Dlgap1 Dmp1 Dtx4 Dusp3 Dyrk2 Edaradd Edn1 Egln1 Eif5a Endod1 Eng Epb41l1 Epb41l5 Epha4 Epha8 Ercc6l2 Erich5 Erln Errfi1
Etf1 Extl1 F2rl1 Fam120c Fam124b Fam13b Fam168b Fam221b Fam234b Fbn1 Fbxo28 Fbxo33 Fbxo45 Fermt3 Ferry3 Fgf20 Fgf23 Fgf9 Fktn Flnb Flrt2 Fnbp4 Frs2 Furin Fut8
Fxn Gatad1 Gatad2a Gcnt2 Gdi2 Gem Gfod2 Gfra1 Ggact Ghitm Ghsr Git2 Gk5 Gnb1 Gnpda1 Gnptg Gopc Gpam Gpd2 Gpr12 Gpr146 Gpr62 Gpr88 Gpsm1 Grem1
Gria3 Grid2ip Grk3 Gse1 Gtf2e2 Gtf3c1 Gucy1a1 H2bc21 Hdac4 Hinfp Hipk2 Hipk3 Hivep2 Hnf4a Hnrnpll Hormad2 Hsd17b6 Htr2c Htr5a Hycc2 Id2 Ide Iffo2 Igf1r Igfbp3
Il17ra Ildr2 Ing3 Inhbb Ino80d Inpp4a Irak3 Jade2 Jph2 Kbtbd11 Kbtbd3 Kcna1 Elk3 Kcnj11 Kcnk10 Kcnn3 Kctd9 KIAA0040 Kif17 Kif21b Kif3a Klf6 Klhl4 KLLN Kpna4
Lca5 Ldlrad3 Lhfpl3 Limch1 Lonrf1 Lox Lratd1 Lrfn1 Lrrc8d Lsg1 Ltb Ltbp2 Maf Maml3 Map3k2 Mapda Mapk8ip3 Mbd4 Mblac2 Med28 Mef2a Mgp Mgst2 Mical3 Mlec
Mllt1 Mmab Mmp11 Mme Mmp14 Mro Msn Muc21 Mybl1 Mycbp2 MYEOV Myo5b Myo6 N4bp3 Nacc2 Nanos1 Ncald Ncapd3 Ncbp2 Ndst3 Ndufb9 Nemp2 Neurog2 Nf2 Nfkbiz
Nherf2 Nicn1 Nipbl Nkx2-3 Noa1 Npas3 Nr2c2 Nudcd3 Nudt12 Orc4 Otos P2rx4 P2rx7 Palm Pappa Paqr4 Pcgf3 Pde4d Pde7b Pde8b Pdlim2 Pdzd11 Per3 Pfkfb2 Phf24
Pik3cd Pik3r1 Pik3r3 Pik3r4 Pkp1 Pla2g12b Pla2r1 PLAC4 Plcb4 Plekhs1 Pln Plxna1 Plxna4 Pm20d2 Pnma8a Podn Poldip2 Pou2f1 Ppard Ppil2 Ppm1b Ppp1r12b Ppp1r9b Ppp3ca Prdm16
Prdm8 Prkar2a Prkcb Prm2 Prpf19 PRR23B Prss56 Prtg Psapl1 Psd2 Psma5 Psmb9 Ptch1 Ptgfrn Ptgs1 Pthlh Ptk2b Ptpn20 Pxmp4 Pxn Qki Qtman Rab31 Rab3gap1 Rassf6
Raver2 Rbak Rcor1 Reep4 Rest Rgs6 Rhbdd1 Rhbdl3 Rimbp3 RIMBP3B RIMBP3C Rimklb Riox2 Rnd2 Rnf125 Rnf14 Rnf19a Rora Rufy2 Runx1t1 Samd5 Sart3 Sash1 Satb2 Sc5d
Sec14l2 Sec24b Sema6a Sema6b Senp5 Sertad1 Sesn2 Setd4 Sft2d2 Sfxn1 Sgms2 Sgtb Sh3pxd2a Sh3rf3 Sh3tc2 Shprh Shroom2 Slc12a6 Slc19a2 Slc22a3 Slc25a36 Slc27a1 Slc29a4 Slc2a1 Slc2a12
Slc2a13 Slc30a7 Slc35a2 Slc39a2 Slc4a8 Slc5a10 Slc6a1 Slc7a1 Slit1 Smagp Smarce1 Smc1a Snap29 Snapin Snn Sntn Sord Sox6 Sprn Src Srek1ip1 Srrm3 Srsf2 Ssr4 Stk24
Stoml3 Stra6 Strn Swt1 Syne4 Syt1 Sytl5 Tenm4 Tent5a Tent5b Tgfb2 Thrb Tifa Tirap Tlcd4 Tll2 Tmed7 Tmem120b Tmem132b TMEM189-UBE2V1 Tmem204 Tmem209 Tmem248 Tmem51 Tnfaip3
Tnpo3 Tnrc6a Tob2 Trabd Traf1 Tram2 Trim63 Trim66 Trim9 Trmt9b Trpc4ap Tspan11 Ttc12 Ttc7 Ttpal Ttyh2 Tusc2 Tvp23b TVP23C Tysnd1 Ube2v1 Ucp3 Usf3 Vegfa Veph1
Vgll3 Vgll4 Vsig1 Wdr20 Wdr7 Wt1 Ythdf2 Ywhab Zbtb47 Zbtb5 Zc3h12c Zc3h12d Zdhhc14 Zdhhc3 Zfp212 Zfp341 Zfp46 Zfp516 Zfp532 Zfp91 Zkscan5 ZNF236
